Congenital erythropoietic porphyria
Homo sapiens, Orphanet rare diseases and associated genes

A rare erythropoietic porphyria characterized by a non-photoalgesic, polymorphic, mutilating and very severe photodermatosis.

Identifier: ORPHA:79277
Parent terms: is a Erythropoietic porphyria; is a Rare constitutional hemolytic anemia due to an enzyme disorder

Associated genes (2):
- GATA1 (GATA binding protein 1): disease-causing germline mutation(s), PMID:24027798 PMID:17148589
- UROS (uroporphyrinogen III synthase): disease-causing germline mutation(s) (loss of function), PMID:24027798
